vesicle fusion
Gallus gallus, Gene Ontology annotations

Fusion of the membrane of a transport vesicle with its target membrane.

Identifier: GO:0006906
Parent terms: is a vesicle organization; is a organelle membrane fusion; part of vesicle-mediated transport
Child terms with annotated genes: endosomal vesicle fusion (7); SNARE complex assembly (6); Golgi vesicle fusion to target membrane (1); vesicle fusion with Golgi apparatus (8); multivesicular body-lysosome fusion (1); autophagosome-lysosome fusion (14); autophagosome-endosome fusion (1); phagosome-lysosome fusion (9); vesicle fusion to plasma membrane (6); proacrosomal vesicle fusion (1); secretory granule-lysosome fusion (1)
Aspect: biological process
Evidence codes: IBA biological aspect of ancestor; IEA electronic annotation; ISS sequence or structural similarity

Genes annotated directly (3):
- STX10 (syntaxin 10): involved in, ISS; IBA; IEA
- STX1A (syntaxin 1A): involved in, IBA; IEA
- VAMP7 (vesicle associated membrane protein 7): involved in, IEA; ISS PMID:10888671

Genes annotated directly: involved in, IBA (12):
- TSNARE1 (t-SNARE domain containing 1)
- VAMP2 (vesicle-associated membrane protein 2 (synaptobrevin 2))
- GOSR1 (golgi SNAP receptor complex member 1)
- SYT11 (synaptotagmin 11)
- VAMP1 (vesicle-associated membrane protein 1 (synaptobrevin 1))
- STX17 (syntaxin 17)
- STX3 (syntaxin 3)
- GOSR2 (golgi SNAP receptor complex member 2)
- VAMP3 (vesicle-associated membrane protein 3)
- SYT4 (synaptotagmin 4)
- STX16 (syntaxin 16)
- SYT7 (synaptotagmin VII)

Genes annotated directly: involved in, IEA (4):
EEA1, CAV2, SNAP25, STX11

Further genes annotated to more specific terms (44):
- VPS18 (VPS18 core subunit of CORVET and HOPS complexes)
- RAB14 (RAB14, member RAS oncogene family)
- PIP4K2A (phosphatidylinositol-5-phosphate 4-kinase type 2 alpha)
- RAB34 (RAB34, member RAS oncogene family)
- VPS4A (vacuolar protein sorting 4 homolog A)
- STX19 (syntaxin 19)
- EPG5 (ectopic P-granules autophagy protein 5 homolog)
- VAMP4 (vesicle associated membrane protein 4)
- MYH9 (myosin, heavy chain 9, non-muscle)
- USO1 (USO1 vesicle transport factor)
- RAB42 (RAB42, member RAS oncogene family)
- YKT6 (YKT6 v-SNARE homolog (S. cerevisiae))
- RAB38 (RAB38, member RAS oncogene family)
- VPS8 (VPS8 subunit of CORVET complex)
- RAB20 (RAB20, member RAS oncogene family)
- RUFY1 (RUN and FYVE domain containing 1)
- MYH10 (myosin, heavy chain 10, non-muscle)
- RAB2A (RAB2A, member RAS oncogene family)
- TMEM27 (transmembrane protein 27)
- CHMP3 (charged multivesicular body protein 3)
- SEC22B (SEC22 homolog B, vesicle trafficking protein)
- TMEM175 (transmembrane protein 175)
- VPS41 (VPS41 subunit of HOPS complex)
- RAB39A (RAB39A, member RAS oncogene family)
- VPS16 (VPS16 core subunit of CORVET and HOPS complexes)
- VPS33A (VPS33A core subunit of CORVET and HOPS)
- ANKFY1 (ankyrin repeat and FYVE domain containing 1)
- SOX30 (SRY-box 30)
- YIPF4 (Yip1 domain family member 4)
- RAB7B (RAB7B, member RAS oncogene family)
- A0A8V1ABB1
- ATP13A2 (ATPase 13A2)
- VTI1B (vesicle transport through interaction with t-SNAREs 1B)
- VTI1A (vesicle transport through interaction with t-SNAREs 1A)
- YIPF5 (Yip1 domain family member 5)
- RAB7A (RAB7A, member RAS oncogene family)
- TLK1 (tousled like kinase 1)
- TGFBRAP1 (transforming growth factor beta receptor associated protein 1)
- YIPF7 (Yip1 domain family member 7)
- SNAP29 (synaptosome associated protein 29)
- PIKFYVE (phosphoinositide kinase, FYVE-type zinc finger containing)
- TOM1 (target of myb1 membrane trafficking protein)
- RUBCNL (rubicon like autophagy enhancer)
- C9orf72 (C9orf72-SMCR8 complex subunit homolog)
